larval dorsal multidendritic neuron ddaF
Drosophila melanogaster, Alliance of Genome Resources curated wild-type expression

Larval class III multidendritic neuron whose cell body is relatively dorsal compared to other multidendritic neurons in the dorsal sensory cluster (Grueber et al., 2002; Orgogozo and Grueber, 2005).

Identifier: FBbt:00006024
Parent terms: is a larval dorsal multidendritic neuron; is a larval multidendritic class III neuron
Child terms with annotated genes: abdominal dorsal multidendritic neuron ddaF (2)

Genes expressed here (2):
- RluA-1 (RluA pseudouridine synthase 1): (third instar larval stage, in situ reporter) PMID:33028630
- tutl (turtle): (third instar larval stage, immunohistochemistry) PMID:19783736; (third instar larval stage, in situ reporter) PMID:21811639

Further genes annotated to more specific terms (2):
- dar1 (dendritic arbor reduction 1)
- nompC (no mechanoreceptor potential C)
